Solenopsis quinquecuspis: curated Gene Ontology annotations
Source: UniProt-GOA
Evidence codes: ISS sequence or structural similarity

extracellular region (cellular component, GO:0005576)
- Gp-9 (Pheromone-binding protein Gp-9): located in, ISS

social behavior (biological process, GO:0035176)
- Gp-9: involved in, ISS
